# melanosome membrane

Organism: Rattus norvegicus
Source: Gene Ontology annotations
Aspect: cellular component
Evidence codes: IBA biological aspect of ancestor; IEA electronic annotation; ISO sequence orthology; ISS sequence or structural similarity

The lipid bilayer surrounding a melanosome.

Genes annotated directly (5):
- Gpr143 (G protein-coupled receptor 143): is active in, IBA | located in, IEA; ISO
- Slc45a2 (solute carrier family 45, member 2): is active in, IBA | located in, IEA; ISO
- Tyr (tyrosinase): located in, IEA
- Dct (dopachrome tautomerase): located in, IEA
- Dtnbp1 (dystrobrevin binding protein 1): located in, IEA

Genes annotated directly: located in, ISO (4):
- Slc1a4 (solute carrier family 1 member 4)
- Sytl2 (synaptotagmin-like 2)
- Th (tyrosine hydroxylase)
- Bace2 (beta-secretase 2)

Genes annotated directly: located in, IEA; ISO (9):
- Ctns (cystinosin, lysosomal cystine transporter)
- Gpnmb (glycoprotein nmb)
- Mfsd12 (major facilitator superfamily domain containing 12)
- Mreg (melanoregulin)
- Oca2 (OCA2 melanosomal transmembrane protein)
- Pmel (premelanosome protein)
- Rab38 (RAB38, member RAS oncogene family)
- Tpcn2 (two pore segment channel 2)
- Tyrp1 (tyrosinase-related protein 1)

Genes annotated directly: located in, ISS; IEA; ISO (4):
Canx, Rab7a, Abcb6, Atp7a

Identifier: GO:0033162
Parent terms: is a pigment granule membrane; part of melanosome; part of chitosome
